UBLCP1
Homo sapiens, miEAA, miRTarBase mature

microRNAs (28):
hsa-miR-654-5p, hsa-miR-541-3p, hsa-miR-4728-5p, hsa-miR-6883-5p, hsa-miR-6785-5p, hsa-miR-149-3p, hsa-miR-5010-3p, hsa-miR-3689a-3p, hsa-miR-375-3p, hsa-miR-3689b-3p, hsa-miR-574-5p, hsa-miR-92a-2-5p, hsa-miR-1273h-5p, hsa-miR-147a, hsa-miR-6778-5p, hsa-miR-6769a-5p, hsa-miR-644a, hsa-miR-6799-5p, hsa-miR-1233-5p, hsa-miR-6769b-5p, hsa-miR-6780a-5p, hsa-miR-30b-3p, hsa-miR-6779-5p, hsa-miR-6818-5p, hsa-miR-7106-5p,
hsa-miR-3689c, hsa-miR-6867-5p, hsa-miR-3911
